# cell junction

Organism: Homo sapiens
Source: miEAA, miRPathDB GO Cellular component mature

microRNAs (54):
- hsa-miR-1-3p
- hsa-miR-100-5p
- hsa-miR-101-3p
- hsa-miR-124-3p
- hsa-miR-1265
- hsa-miR-1296-5p
- hsa-miR-133b
- hsa-miR-1343-5p
- hsa-miR-145-5p
- hsa-miR-155-5p
- hsa-miR-1914-3p
- hsa-miR-193b-3p
- hsa-miR-199a-5p
- hsa-miR-200b-3p
- hsa-miR-200c-3p
- hsa-miR-206
- hsa-miR-214-3p
- hsa-miR-218-5p
- hsa-miR-221-3p
- hsa-miR-222-3p
- hsa-miR-30a-5p
- hsa-miR-30c-5p
- hsa-miR-30d-5p
- hsa-miR-3148
- hsa-miR-324-3p
- hsa-miR-328-3p
- hsa-miR-33a-5p
- hsa-miR-34a-5p
- hsa-miR-34c-5p
- hsa-miR-3659
- hsa-miR-3691-5p
- hsa-miR-3928-3p
- hsa-miR-423-5p
- hsa-miR-448
- hsa-miR-4505
- hsa-miR-484
- hsa-miR-487a-3p
- hsa-miR-489-5p
- hsa-miR-5194
- hsa-miR-574-5p
- hsa-miR-5787
- hsa-miR-582-5p
- hsa-miR-6124
- hsa-miR-615-3p
- hsa-miR-651-3p
- hsa-miR-663a
- hsa-miR-6738-5p
- hsa-miR-6818-5p
- hsa-miR-6867-5p
- hsa-miR-6877-5p
- hsa-miR-7110-3p
- hsa-miR-744-5p
- hsa-miR-8088
- hsa-miR-939-5p
